# transporting

Organism: Homo sapiens
Source: Harmonizome dataset GeneRIF Biological Term Annotations
Set type: biological term
Association: gene-biological term associations from literature-supported statements describing functions of genes
Measurement: association by literature curation

Genes (38):
SLC5A5, ATP7A, CLCN5, BICD1, PCBD1, CFTR, ATP12A, MORF4L2, ATP2B2, PRDX3, GOLGA1, KIF17, ABCB1, RPS6KC1, LCAT, TYMS, ABCG2, SLC16A2, ABCA12, RTP3, SLCO1B1, SLCO2A1, SLCO1B3, CETP, BAK1,
XPO1, SNORD3A, SLCO2B1, GSK3B, SLC25A11, FXYD2, ABCC1, SLC39A7, PHAX, SLCO5A1, CLCN2, ATP7B, GSTP1
